GO term: old growing cell tip
Species: Candida dubliniensis CD36
Database: Gene Ontology annotations
Description: A cell tip which has existed for at least one complete cell cycle, and at which polarized growth occurs. For example, in fission yeast the cell end that existed prior to cell division grows immediately after division, and contains a distinctive complement of proteins including actin cytoskeletal structures.
Identifier: GO:0035840
Synonyms: old growing cell end
Parent terms: is a growing cell tip
Aspect: cellular component
Evidence codes: IEA electronic annotation

Genes annotated directly: located in, IEA (5):
- RHO2 (Rho family GTPase)
- KIN2 (serine/threonine protein kinase)
- PHR2 (1,3-beta-glucanosyltransferase)
- SLA2 (Sla2p)
- CMD1 (calmodulin)
